Organism: Danio rerio
Source: Alliance of Genome Resources disease annotations
Evidence codes: IEA electronic annotation

Associated genes (5):
- lmna (lamin A): implicated via orthology, IEA based on LMNA (Hsa), LamC (Dme), Lmna (Mmu)
- lmnb2 (lamin B2): implicated via orthology, IEA based on LamC (Dme)
- lmnb1 (lamin B1): implicated via orthology, IEA based on LamC (Dme)
- dot1l (DOT1 like histone lysine methyltransferase): implicated via orthology, IEA based on Dot1l (Mmu)
- lmnl3 (lamin L3): implicated via orthology, IEA based on LamC (Dme)

Disease: dilated cardiomyopathy 1A
A dilated cardiomyopathy that has material basis in mutation in the LMNA gene on chromosome 1q21.
Identifier: DOID:0110425
Synonyms: CDCD1; CMD1A; dilated cardiomyopathy, LMNA; dilated cardiomyopathy with conduction defect 1; familial dilated cardiomyopathy with conduction defect due to LMNA mutation
Parent terms: is a autosomal dominant disease; is a dilated cardiomyopathy; is a Laminopathies
